Organism: Homo sapiens
Source: Harmonizome dataset GeneRIF Biological Term Annotations
Set type: biological term
Association: gene-biological term associations from literature-supported statements describing functions of genes
Measurement: association by literature curation

Genes (31):
- ADIPOQ (adiponectin, C1Q and collagen domain containing)
- ADRB2 (adrenoceptor beta 2)
- CD1D (CD1d molecule)
- CD40 (CD40 molecule)
- CD80 (CD80 molecule)
- CD83 (CD83 molecule)
- CD86 (CD86 molecule)
- CXCL8 (C-X-C motif chemokine ligand 8)
- FCER1A (Fc epsilon receptor Ia)
- HLA-A (major histocompatibility complex, class I, A)
- HLA-B (major histocompatibility complex, class I, B)
- HLA-C (major histocompatibility complex, class I, C)
- HLA-DPA1 (major histocompatibility complex, class II, DP alpha 1)
- HLA-DPB1 (major histocompatibility complex, class II, DP beta 1)
- HLA-DRA (major histocompatibility complex, class II, DR alpha)
- HLA-G (major histocompatibility complex, class I, G)
- IL13 (interleukin 13)
- IL33 (interleukin 33)
- IL4R (interleukin 4 receptor)
- IL5 (interleukin 5)
- IL6 (interleukin 6)
- IL9 (interleukin 9)
- NLRP3 (NLR family pyrin domain containing 3)
- NOD1 (nucleotide binding oligomerization domain containing 1)
- NOD2 (nucleotide binding oligomerization domain containing 2)
- RNASE3 (ribonuclease A family member 3)
- TLR4 (toll like receptor 4)
- TNF (tumor necrosis factor)
- TNFRSF4 (TNF receptor superfamily member 4)
- TNFSF4 (TNF superfamily member 4)
- TSLP (thymic stromal lymphopoietin)

Gene list: pollen
The structure into which a haploid microspore develops; contains a halpoid tube nucleus and two haploid sperm nuclei at maturity. (BRENDA Tissue and Enzyme Source Ontology, BTO_0001097)
